Transcription factor: ZNF581 (zinc finger protein 581)
Species: Homo sapiens
Database: ChEA3 tissue library, prostate
Content: genes co-expressed with the factor in samples of this tissue

Co-expressed genes (300):
MRPL28, PSMB5, BABAM1, PPP1CA, AIP, RFXANK, RPS5, CIAO2B, CDK4, ERGIC3, MVB12A, AP2S1, RAE1, MRPL10, ZNF524, MRPL11, NXT1, COX4I1, NOSIP, EXOSC5, YIF1A, NAT14, IDH3B, SNRPB, CHCHD2,
RPL18A, TSEN34, FAU, ZSWIM3, PSMB6, MPG, SCO2, SDHAF1, FBXW9, TMEM203, HSPBP1, POLR2C, MCRS1, ROMO1, NDUFB11, COMMD5, UBL7, NDUFA13, BCAP31, BAK1, SLC10A3, MRPL38, ADRM1, COX6A1, ANAPC11,
CIAPIN1, AAR2, ADISSP, NDUFA8, SNRPA, NAA10, TMED1, POLR2G, UBXN1, UBL4A, SF3B5, MRPL21, THOC3, BBLN, DDX49, SLC25A5, MIF4GD, GTF3C5, PSMG3, HAUS4, UBAC1, PRMT1, ABT1, ITPA, PSMA7,
HRAS, NHP2, NSDHL, RABGGTA, HAUS7, COX8A, NDUFB7, LCMT1, PPP4C, TIMM17B, TSPO, EIF3G, NDUFV1, MRPL27, PEMT, PIH1D1, POP7, COPE, C19orf53, CYC1, BAD, WDR83OS, RHOD, PAXX, SNAPC2,
RUVBL2, CHMP1A, DDA1, NDUFB8, GSS, TPI1, DDX28, PSMD13, ARL2, FAM32A, TMEM250, CPNE1, SLC25A39, UCK1, MRPS34, GET3, UBL5, CDPF1, POLR2E, DCPS, RPL18, THAP11, HACL2, TMEM161A, BACC1,
CDC34, LAMTOR1, DHRS4L2, UXT, DPP3, TWF2, ZNF416, SLC25A3, TSSC4, RPL8, POLR2I, WDR46, NDUFC2, ARF5, RNF5, UQCRC1, GMPR2, NR1H2, EMC8, TSR3, PSMC4, TRIM28, DGCR6L, CUTA, TBCB,
KPTN, B4GAT1, NT5C, YJU2, TMEM208, HSD17B10, MRPS24, ZMYND19, MIF, PSENEN, SSNA1, CDK5, UBTD1, FTSJ1, RPS3, MRPS12, ZNF784, MKS1, COG4, CTU2, KCTD17, NAXE, MICOS13, ZNF408, PRDX5,
SMARCB1, ABHD8, PHPT1, NUTF2, ACOT8, TUFM, TMEM147, MYDGF, METTL26, NDUFA11, AHCY, PPP2R1A, AP2M1, CHMP2A, NDUFS3, EXOSC4, SNRNP25, NME2, TRAPPC6A, SAE1, SLC25A1, PAFAH1B3, MRPL2, MRPL12, IDH3G,
PGLS, SLX9, RPL35, SLC52A2, KATNB1, PPP1R14B, RPLP2, PDZD11, NDUFS8, MRPS26, BSG, CUEDC2, SRSF9, CCNQ, ACD, RNF113A, UQCR11, COASY, RPUSD2, RPUSD1, TECR, PTGES2, NEDD8, VPS25, BANF1,
BAX, EIF3F, RPS28, CLIC1, HPS6, PUF60, SLC61A1, SNU13, LMAN2, TARBP2, NPM3, SAC3D1, EMC4, ERAL1, UBE2S, DCTD, MSRB1, VKORC1, RTF2, FKBPL, VPS16, MRPL54, EMC9, GPS1, YDJC,
DUS2, RACK1, AGPAT2, MRPL4, COPS7A, CHLSN, FANCE, CFL1, POLD1, RPS19, LSM2, CDK2AP2, TOMM34, RGS19, PSMB7, KCTD5, GSTO1, DDX41, CLPP, EIF6, MRPL17, LSM7, DNPH1, LAGE3, SELENOH,
FASTKD4, ATP5PO, MAP2K2, RPS9, EIF3K, GNPDA1, RAD23A, DDX56, DOLPP1, NUBP2, ECI1, PSMD8, NT5C3B, ARMC6, SMIM29, PSMC3, CSNK2B, DTD1, EFTUD2, GTF2H4, SNX11, ZDHHC12, SURF1, APRT, ACTR5
